Organism: Homo sapiens
Source: SignatureDB (Staudt laboratory)

Genes (77):
ACTA2, ADAMTS1, AQP1, BGN, DEPP1, C1R, C1S, CALD1, CAV1, CAV2, COL1A1, COL1A2, COL3A1, COL4A1, COL4A2, COL5A1, COL5A2, COL6A1, COL6A2, COL6A3, CCN2, CXCL12, CCN1, DCN, EFEMP2, EHD2, EMP2, FBLN1, FBN1, FKBP9, FN1, FSTL1, GAS1, GNG12, GPNMB, GPX3, HSPG2, IGFBP4, IGFBP5, IGFBP6, IL1R1, ISLR, JAG1, KANK2, LAMA2, LAMA4, LAMB1, LAMC1, LRRC32, LTBP2, LUM, MFAP4, MGP, MMP2, MYL9, NR2F2, NUPR1, OLFML3, P4HA2, PALLD, PDGFRA, PDGFRB, PLAT, POSTN, CAVIN3, PTGIS, CAVIN1, RBPMS, SERPING1, SRPX, TAGLN, TGFB1I1, TIMP3, TM4SF1, TNS1, TPM1, WWTR1

Set: NORMAL MESENCHYMAL 1 NODE1643
